microRNA set: Angiogenesis
Species: Homo sapiens
Database: miEAA, TAM Function precursor

microRNAs (65):
- hsa-let-7b
- hsa-let-7f-1
- hsa-let-7f-2
- hsa-mir-10b
- hsa-mir-122
- hsa-mir-1246
- hsa-mir-126
- hsa-mir-1275
- hsa-mir-129-1
- hsa-mir-130a
- hsa-mir-133a-1
- hsa-mir-133a-2
- hsa-mir-133b
- hsa-mir-134
- hsa-mir-143
- hsa-mir-145
- hsa-mir-146a
- hsa-mir-149
- hsa-mir-150
- hsa-mir-15a
- hsa-mir-16-1
- hsa-mir-16-2
- hsa-mir-17
- hsa-mir-184
- hsa-mir-18a
- hsa-mir-190a
- hsa-mir-190b
- hsa-mir-19a
- hsa-mir-19b-1
- hsa-mir-19b-2
- hsa-mir-205
- hsa-mir-20a
- hsa-mir-21
- hsa-mir-210
- hsa-mir-22
- hsa-mir-221
- hsa-mir-222
- hsa-mir-27b
- hsa-mir-296
- hsa-mir-30a
- hsa-mir-31
- hsa-mir-320a
- hsa-mir-320b-1
- hsa-mir-320b-2
- hsa-mir-320e
- hsa-mir-34a
- hsa-mir-363
- hsa-mir-370
- hsa-mir-378a
- hsa-mir-378b
- hsa-mir-378c
- hsa-mir-378e
- hsa-mir-378f
- hsa-mir-378g
- hsa-mir-382
- hsa-mir-486-1
- hsa-mir-486-2
- hsa-mir-492
- hsa-mir-497
- hsa-mir-640
- hsa-mir-718
- hsa-mir-891a
- hsa-mir-92a-1
- hsa-mir-92a-2
- hsa-mir-93
